Organism: Homo sapiens
Source: GenCC gene-disease validity submissions

Genes (1):
- RHBDF2 (rhomboid 5 homolog 2): moderate (autosomal dominant, Ambry Genetics); definitive (autosomal dominant, ClinGen) PMID:22265016 PMID:22638770; strong (autosomal dominant, Genomics England PanelApp); strong (autosomal dominant, Labcorp Genetics (formerly Invitae)) PMID:2079979 PMID:8508402; 3 more

Disease: palmoplantar keratoderma-esophageal carcinoma syndrome
Identifier: MONDO:0007856
